Organism: Xenopus laevis
Source: Gene Ontology annotations
Aspect: molecular function
Evidence codes: IEA electronic annotation

Genes annotated directly (1):
- nsd3.L (nuclear receptor binding SET domain protein 3 L homeolog): enables, IEA

GO term: histone H3K4 dimethyltransferase activity
Catalysis of the reaction: L-lysyl4-[histone H3] + 2 S-adenosyl-L-methionine = 2 H+ + N6,N6-dimethyl-L-lysyl4-[histone H3] + 2 S-adenosyl-L-homocysteine. This reaction is the successive addition of two methyl groups to the unmethylated lysine residue at position 4 of histone H3, producing histone H3K4me2.
Identifier: GO:0140946
Synonyms: histone H3K4 dimethylase activity; histone lysine N-dimethyltransferase activity (H3-K4 specific)
Parent terms: is a histone H3K4 methyltransferase activity
